Organism: Homo sapiens
Source: Harmonizome dataset GWASdb SNP-Phenotype Associations
Set type: phenotype
Association: gene-phenotype associations by manual GWAS curation
Measurement: genetic association by data aggregation from genome-wide association and other genetic association studies

Genes (90):
MEIS1, MAP2K5, BTBD9, RBFOX1, PTPRD, BTNL2, CDKN2B-AS1, NRCAM, RTP3, ANK1, LRRC2, FSTL5, CYP2C8, LINGO2, UBR2, UMOD, TRAPPC9, HK2, CDKN2B, SPMIP2, AHCTF1, GRIK2, LINC00578, PDE4D, LGI1,
PARD3B, DOK6, CCDC38, ACSF3, CNST, GYPC, PLPPR1, CALHM4, IDE, FA2H, DLGAP1, RXFP2, ROBO2, PPARD, MSRA, CHL1, SGCG, C12orf42, ADCY8, CDH13, LINC00540, RSPO2, DAB2IP, TESK2, ADAMTS16,
CALCA, PACRG, PTPRT, FLJ32955, BMPER, ABI3BP, RWDD1, RSPH4A, PNPLA6, RBFOX2, FOXP1, TLN2, DNER, RHOG, TSPAN15, MEGF11, CMTM8, HTR7, GRAMD1C, GSTM1, SGCD, CREB5, RRBP1, DENND1A, LRBA,
KPNA5, TCF7L1, CDCP1, HNF1B, PDZRN4, ROR1, GOLM1, SMG6, PRKCB, BNC2, KCNAB2, PLCE1, KAT2B, RAI14, LTF

Set: abnormality of the lower limb
An abnormality of the leg. (Human Phenotype Ontology, HP_0002814)
Link: http://jjwanglab.org/gwasdb/gwasdb2/gwasdb2/go_trait/HP:0002814
